Doctor diagnosed asthma 22127
Homo sapiens, Enrichr library UK Biobank GWAS v1

Set type: genes mapped to variants associated with a trait
Resource: https://www.ukbiobank.ac.uk/tag/gwas/

Genes (22):
- IL33R (interleukin 33 receptor)
- SMAD3 (SMAD family member 3)
- RORA (RAR related orphan receptor A)
- HLA-B (major histocompatibility complex, class I, B)
- HLA-DQA1 (major histocompatibility complex, class II, DQ alpha 1)
- CLEC16A (C-type lectin domain containing 16A)
- GSDMB (gasdermin B)
- CARINH (colitis associated IRF1 antisense regulator of intestinal homeostasis)
- IRF1 (interferon regulatory factor 1)
- EMSY (EMSY transcriptional repressor, BRCA2 interacting)
- IL18R1 (interleukin 18 receptor 1)
- RIC1 (RIC1 partner of RAB6A GEF complex)
- D2HGDH (D-2-hydroxyglutarate dehydrogenase)
- BACH2 (BACH transcriptional regulator 2)
- STAT6 (signal transducer and activator of transcription 6)
- SLC44A4 (solute carrier family 44 member 4)
- IL33 (interleukin 33)
- HRNR (hornerin)
- GATA3 (GATA binding protein 3)
- OTULINL (OTU deubiquitinase with linear linkage specificity like)
- UHRF2 (ubiquitin like with PHD and ring finger domains 2)
- TSLP (thymic stromal lymphopoietin)
